# myosin light chain kinase activity

Organism: Canis lupus familiaris
Source: Gene Ontology annotations
Aspect: molecular function
Evidence codes: IBA biological aspect of ancestor; IEA electronic annotation

Catalysis of the reaction: ATP + myosin-light-chain = ADP + myosin-light-chain phosphate.

Genes annotated directly (4):
- MYLK2 (myosin light chain kinase 2): enables, IEA; IBA
- MYLK4 (myosin light chain kinase family member 4): enables, IBA
- MYLK (myosin light chain kinase): enables, IBA; IEA
- MYLK3 (myosin light chain kinase 3): enables, IBA

Identifier: GO:0004687
Synonyms: myosin-light-chain kinase activity
Parent terms: is a protein serine/threonine kinase activity
